Disease: localized osteosarcoma
Species: Drosophila melanogaster
Database: Alliance of Genome Resources disease annotations
Description: An osteosarcoma that is confined to a specific site without evidence of spread to other anatomic sites.
Identifier: DOID:3356
Synonyms: localised osteogenic sarcoma; localised osteosarcoma; localized osteogenic sarcoma
Parent terms: is a osteosarcoma
Evidence codes: IEA electronic annotation

Associated genes (1):
- CycG (Cyclin G): implicated via orthology, IEA based on CCNG1 (Hsa)
